Organism: Homo sapiens
Source: ChEA3 tissue library, ovary
Content: genes co-expressed with the factor in samples of this tissue

Co-expressed genes (300):
RP11-546B8.5, DUX4L28, ENPP6, CCNB2P1, GAPDHP42, CTB-47B8.1, RP11-504G3.4, RP11-807E13.2, GAPDHP67, PHGR1, RP4-682E18.1, RP11-701B6.1, RP11-123C5.5, RP11-68D16.1, AP000275.64, RP11-160N1.11, ATG4AP1, RP11-432I13.5, DEFA6, RP11-230C9.1, RP11-43A1.1, CHCHD2P5, RP11-169D4.3, DAMA-236L13.19, OR7D1P,
RP11-680G24.1, PRMT5P1, MTND4P11, RP11-626A5.2, RP11-535N6.2, RP11-116B19.2, AIFM1P1, ALG3P1, CYCSP38, GLYATL3, CH17-248H7.3, PCDH8P1, RP11-111F5.6, HMGB1P12, ZNF971P, APOBEC1, RP1-128O3.5, TRIM60P17, RP11-383G10.3, LY6G6D, AC004004.2, RPL21P121, AC024937.2, HMGB1P31, RP1-138B7.4,
RP11-319C21.1, RFKP2, AC004837.3, PHB1P14, UBE2V2P2, EPS8L3, OLFM4, USP9YP4, RPL7AP65, RPS6P16, OR7D4, SUMO2P3, TMEM238L, SSMEM1, RP13-580B18.1, AC009965.1, APOOP4, RP11-73B2.6, RP11-1099M24.8, MYO1A, CMB9-14B22.1, PCOTH, DUX4L4, RP11-368M16.7, RPL30P4,
VN1R2, RP11-552E4.3, RP11-83M16.1, AC004938.5, AC005077.5, RPL21P103, GPA33, OR5AN1, INSL3, RP11-726G23.12, HNRNPA1P19, EIF4E2P2, PARP4P3, RPL7P26, RP11-378J18.6, AC074121.4, RP5-1061H20.3, DDC, RSL24D1P4, AC006539.2, RP1-49C23.1, NACAP6, RP11-366L18.1, SFTPA1, RP1-177A13.1,
RP1-303A1.1, FAM3D, LGALS4, SFTPC, HSPE1P6, DPEP1, RPS15AP24, RP11-156F23.2, FAM238B, RPS12P18, EIF4A2P4, MTCO1P42, CDX2, CLRN3, RP3-323B6.1, RP11-719K4.3, MCRIP2P1, PRH1, CTC-505O3.1, CYP2S1, RP11-597G23.1, C8orf74, IGHVII-28-2, NACAP5, RPL12P36,
PABPC5, KB-226F1.4, RPS15AP38, AC013262.1, RP11-27M5.1, RP11-1212A22.7, RP11-416L21.1, RP11-26H16.1, CCT5P1, SMIM24, RP11-445N18.3, KRT18P46, HMGB1P9, PEBP1P2, RP11-164A6.1, RP1-273G13.2, RP11-405A12.1, RP11-216M21.9, STX19, RP11-407P18.1, RP11-112N19.2, NPIPB7, GMCL2, TMSB4Y, RP11-366M4.1,
CTD-2224J9.8, RPL7P45, AC104634.3, RP11-603K19.1, RP11-240E2.2, CTD-2515H24.1, RP11-662B19.1, RP11-301G23.1, KRT18P48, ARL6IP1P3, GPR15LG, CLLU1, RP1-7G5.5, PDCD5P2, CAMKMT, RP11-734J24.1, AC005019.2, RP11-433O3.1, PFN1P11, AC007041.2, TPT1P14, RPL23AP78, CTD-2290P7.1, RP11-400K9.1, C11orf40,
PSMD4P1, RP11-200A13.2, SPDYE17, LY6G6F, AP000281.1, RPS20P2, RPL23AP18, AB019441.29, HSPE1P2, RPL23AP15, CES2, CXorf66, CTD-2183H9.3, MEP1A, KRT18P49, RP11-385J1.3, RP5-878I13.1, RP11-84H6.1, EEF1E1-BLOC1S5, RP11-681N23.1, AP000347.4, RPL13AP23, HMGCS2, ARPC3P5, PRSS3,
PBOV1, AHCYP4, RPL37P1, RPS6P22, PIWIL1, TXNP4, GPR32, UQCRBP1, APOOP5, VTI1BP1, RP11-151F5.2, EEF1A1P21, AADACL3, CH17-39B16.1, VTI1BP2, RP11-336N8.3, AC097711.1, RPL7AP64, RPL3P10, ERN2, SLC18A2, RPL12P27, PRAP1, GNL2P1, RP11-522B15.6,
CTD-2244C20.1, CLCN1, AC092570.3, RP11-255M6.1, RP11-30K9.1, RP11-466F5.4, RP11-429P3.2, PPIAP19, CTD-2538A21.1, RP11-254G11.1, RP11-203F10.6, SC22CB-1E7.1, RP11-12D5.5, PPIAP6, XXBAC-B444P24.10, RP11-317B17.3, NYAP2, PRH1-PRR4, ACY3, GAPDHP59, KRT18P66, IGHVII-44-3, RP5-933K21.2, PPIAP33, RPS4XP7,
RP11-507M3.1, MBLAC1, TFF3, HNRNPCP4, RPL30P7, RP11-64D22.1, RPL32P34, HEPH, C11orf21, RP11-365F18.3, CTD-2561J22.2, RP11-16F15.2, TRAT1, OR4G11P, RPL21P11, PSPHP1, RPL5P11, VDAC1P7, TPT1P1, H3P44, RPL36P2, MESP2, CTC-320C6.1, FRG2MP, RP11-326L9.2,
CTC-398G3.6, PGAM1P13, AC006499.1, AC004062.2, TXNP1, UBL5P4, FRG2DP, FUNDC2P4, RP11-433C9.3, AP000563.2, CTD-2562G15.2, ZNF624, ZC2HC1C, CTD-2535P7.1, ZRSR2, WASF1P1, ARL5AP4, RPL26P37, GOLGA2P4, CYP4F30P, KRT8P36, CNGA2, TUBBP9, R3HDML, RP11-69H7.4

Transcription factor: DUXA (double homeobox A)
